Organism: Homo sapiens
Source: miEAA, miRTarBase mature

microRNAs (2):
hsa-miR-17-5p, hsa-miR-373-3p

microRNA set: TBC1D2
